Organism: Macaca mulatta
Source: Gene Ontology annotations
Aspect: molecular function
Evidence codes: IBA biological aspect of ancestor; IEA electronic annotation; ISS sequence or structural similarity

Genes annotated directly (1):
- CA1 (carbonic anhydrase 1): enables, IBA; IEA; ISS

Genes annotated directly: enables, IBA; IEA (6):
CA5B CA7 CA2 CA13 CA9 CA3

Genes annotated directly: enables, IEA; IBA (5):
CA14, CA5A, CA4, CA6, CA12

Genes annotated directly: enables, IEA (4):
- CA10 (carbonic anhydrase 10)
- CA11 (carbonic anhydrase 11)
- CA8 (carbonic anhydrase 8)
- PTPRG (protein tyrosine phosphatase receptor type G)

GO term: carbonate dehydratase activity
Catalysis of the reaction: hydrogencarbonate + H+ = CO2 + H2O.
Identifier: GO:0004089
Synonyms: carbonic anhydrase activity
Parent terms: is a hydro-lyase activity
